Drug targets in DrugBank (Homo sapiens), target genes, then the drug

REL, RELA, NFKB1, RELB, NFKB2: Recoflavone
REL, PHB2, RELA, NFKB1, RELB, NFKB2, PHB1: Rocaglamide
REL, RELA, NFKB1, RELB, CHUK, NFKB2, SLC7A11, ABCG2, PTGS2, PTGS1, ALOX5, PPARG, ACAT1, IKBKB, PLA2G1B: Sulfasalazine
REL, RELA, NFKB1, RELB, NFKB2: Tepilamide fumarate
REL, RELA, NFKB1, RELB, NFKB2: Triptolide
REL, RELA, NFKB1, RELB, NFKB2, LPL: Tyloxapol
REL, RELA, NFKB1, RELB, NFKB2: Vadimezan
RELA, KEAP1: Dimethyl fumarate
REN: (2S)-6-(2,4-DIAMINO-6-ETHYLPYRIMIDIN-5-YL)-2-(3,5-DIFLUOROPHENYL)-4-(3-METHOXYPROPYL)-2H-1,4-BENZOXAZIN-3(4H)-ONE
REN: 1-Hydroxy-2-Amino-3-Cyclohexylpropane
REN: 1-Methyl-2-Oxy-5,5-Dimethyl Pyrrolidine
REN: 1alpha-Hydroxyvitamin D5
REN: 2-Cyclopropylmethylenepropanal
REN: 2-Methyl-3-(2-Aminothiazolo)Propanal
REN: 3-Phenyl-1,2-Propandiol
REN, NOS3: 5-{4-[(3,5-DIFLUOROBENZYL)AMINO]PHENYL}-6-ETHYLPYRIMIDINE-2,4-DIAMINE
REN: 6-(2,4-DIAMINO-6-ETHYLPYRIMIDIN-5-YL)-4-(3-METHOXYPROPYL)-2,2-DIMETHYL-2H-1,4-BENZOXAZIN-3(4H)-ONE
REN: 6-ETHYL-5-[9-(3-METHOXYPROPYL)-9H-CARBAZOL-2-YL]PYRIMIDINE-2,4-DIAMINE
REN: 6-ethyl-5-[(2S)-1-(3-methoxypropyl)-2-phenyl-1,2,3,4-tetrahydroquinolin-7-yl]pyrimidine-2,4-diamine
REN: Aliskiren
REN: Enalkiren
REN: Isoamyl alcohol
REN, PTGS1, KCNJ1: Minoxidil
REN, CELA1: N,N-dimethylformamide
REN: N-Methyl-N-(Methylbenzyl)Formamide
REN: N-{2-[6-(2,4-DIAMINO-6-ETHYLPYRIMIDIN-5-YL)-2,2-DIMETHYL-3-OXO-2,3-DIHYDRO-4H-1,4-BENZOTHIAZIN-4-YL]ETHYL}ACETAMIDE
REN: N-{2-[6-(2,4-DIAMINO-6-ETHYLPYRIMIDIN-5-YL)-2,2-DIMETHYL-3-OXO-2,3-DIHYDRO-4H-1,4-BENZOXAZIN-4-YL]ETHYL}ACETAMIDE
REN: Remikiren
REN, ACE2: SPP1148
REN: VTP-27999
RET, HCK: 1-Ter-Butyl-3-P-Tolyl-1h-Pyrazolo[3,4-D]Pyrimidin-4-Ylamine
RET, BRAF: Agerafenib
RET, SYK: Tamatinib
RHD: Human Rho(D) immune globulin
RHD: Rozrolimupab
RHO: 1,2-dihexadecanoyl-sn-glycero-3-phosphoethanolamine
RHO, TGM3: B-2-Octylglucoside
RHO: Heptane-1,2,3-Triol
RHO: Heptyl 1-Thiohexopyranoside
RHO: N-Acetylmethionine
